Organism: Caenorhabditis elegans
Source: Gene Ontology annotations
Aspect: molecular function
Evidence codes: IBA biological aspect of ancestor; IEA electronic annotation

Genes annotated directly (2):
- tsen-2: enables, IEA; IBA
- tsen-34: enables, IEA

GO term: tRNA-intron lyase activity
Catalysis of the reaction: pretRNA = a 3'-half-tRNA molecule with a 5'-OH end + a 5'-half-tRNA molecule with a 2',3'-cyclic phosphate end + an intron with a 2',3'-cyclic phosphate and a 5'-hydroxyl terminus.
Identifier: GO:0000213
Synonyms: tRNA-intron endonuclease activity; tRNA-intron endoribonuclease activity
Parent terms: is a RNA endonuclease activity; is a tRNA-specific ribonuclease activity; is a phosphorus-oxygen lyase activity
